prostaglandin metabolic process
Candida albicans SC5314, Gene Ontology annotations

The chemical reactions and pathways involving prostaglandins, any of a group of biologically active metabolites which contain a cyclopentane ring due to the formation of a bond between two carbons of a fatty acid. They have a wide range of biological activities.

Identifier: GO:0006693
Synonyms: prostaglandin metabolism
Parent terms: is a prostanoid metabolic process
Child terms with annotated genes: prostaglandin biosynthetic process (2)
Aspect: biological process
Evidence codes: IMP mutant phenotype

Genes annotated directly (5):
- FTH1 (Fth1p): acts upstream of or within, IMP PMID:33862618
- CCC1 (Ccc1p): acts upstream of or within, IMP PMID:33862618
- FET99 (Fet99p): acts upstream of or within, IMP PMID:33862618
- CCC2 (Cu(2+)-transporting P-type ATPase): acts upstream of or within, IMP PMID:33862618
- FTH2 (Fth2p): acts upstream of or within, IMP PMID:33862618

Further genes annotated to more specific terms (2):
FET3, OLE2
